# lysosomal lumen

Organism: Homo sapiens
Source: Harmonizome dataset GO Cellular Component Annotations 2025
Set type: cellular component
Association: gene-cellular component associations from curated gene annotations
Measurement: association by literature curation

The volume enclosed within the lysosomal membrane. (Gene Ontology, GO_0043202)

Genes (87):
- TCN2 (transcobalamin 2)
- CHID1 (chitinase domain containing 1)
- ACAN (aggrecan)
- SDC1 (syndecan 1)
- NCAN (neurocan)
- HSPA8 (heat shock protein family A (Hsp70) member 8)
- CSPG5 (chondroitin sulfate proteoglycan 5)
- GNS (glucosamine (N-acetyl)-6-sulfatase)
- OMD (osteomodulin)
- SGSH (N-sulfoglucosamine sulfohydrolase)
- CD74 (CD74 molecule)
- IDS (iduronate 2-sulfatase)
- KERA (keratocan)
- GPC3 (glypican 3)
- GPC2 (glypican 2)
- MANBA (mannosidase beta)
- GM2A (ganglioside GM2 activator)
- HSP90AA1 (heat shock protein 90 alpha family class A member 1)
- CTSS (cathepsin S)
- CTSB (cathepsin B)
- SFTPA2 (surfactant protein A2)
- GC (GC vitamin D binding protein)
- FMOD (fibromodulin)
- ASAH1 (N-acylsphingosine amidohydrolase 1)
- ANKRD44 (ankyrin repeat domain 44)
- HEXA (hexosaminidase subunit alpha)
- DCN (decorin)
- GPC1 (glypican 1)
- CUBN (cubilin)
- SDC4 (syndecan 4)
- IFI30 (IFI30 lysosomal thiol reductase)
- GPC4 (glypican 4)
- BCAN (brevican)
- ACD (ACD shelterin complex subunit and telomerase recruitment factor)
- GALNS (galactosamine (N-acetyl)-6-sulfatase)
- AGRN (agrin)
- GAA (alpha glucosidase)
- ATP13A2 (ATPase cation transporting 13A2)
- GBA1 (glucosylceramidase beta 1)
- SDC2 (syndecan 2)
- HEXB (hexosaminidase subunit beta)
- SCARB2 (scavenger receptor class B member 2)
- SPAM1 (sperm adhesion molecule 1)
- CTSL (cathepsin L)
- SERPINB13 (serpin family B member 13)
- NAAA (N-acylethanolamine acid amidase)
- CTSV (cathepsin V)
- GPC5 (glypican 5)
- GUSB (glucuronidase beta)
- PPT2 (palmitoyl-protein thioesterase 2)
- SMPD1 (sphingomyelin phosphodiesterase 1)
- GPC6 (glypican 6)
- CTSK (cathepsin K)
- OGN (osteoglycin)
- VCAN (versican)
- FUCA1 (alpha-L-fucosidase 1)
- MAN2B2 (mannosidase alpha class 2B member 2)
- CTSF (cathepsin F)
- GALC (galactosylceramidase)
- NEU4 (neuraminidase 4)
- PLD3 (phospholipase D family member 3)
- MAN2B1 (mannosidase alpha class 2B member 1)
- CTSA (cathepsin A)
- CSF3 (colony stimulating factor 3)
- NPC2 (NPC intracellular cholesterol transporter 2)
- HPSE (heparanase)
- GLB1 (galactosidase beta 1)
- TXNDC5 (thioredoxin domain containing 5)
- EGFL7 (EGF like domain multiple 7)
- PRELP (proline and arginine rich end leucine rich repeat protein)
- HSPG2 (heparan sulfate proteoglycan 2)
- ARSA (arylsulfatase A)
- GYG1 (glycogenin 1)
- LGMN (legumain)
- APOB (apolipoprotein B)
- LUM (lumican)
- NAT8 (N-acetyltransferase 8 (putative))
- SCGB1D1 (secretoglobin family 1D member 1)
- NAGLU (N-acetyl-alpha-glucosaminidase)
- LAMP2 (lysosome associated membrane protein 2)
- CTSD (cathepsin D)
- BGN (biglycan)
- SDC3 (syndecan 3)
- CBLIF (cobalamin binding intrinsic factor)
- IDUA (alpha-L-iduronidase)
- CSPG4 (chondroitin sulfate proteoglycan 4)
- PPT1 (palmitoyl-protein thioesterase 1)

Link: http://amigo.geneontology.org/amigo/term/GO:0043202
